Relations of Homo sapiens NEK7 in curated interaction databases, through Pathway Commons

NEK7 interacts with AARS1 (IntAct/BioGRID) [PMID 32707033]; ACLY (IntAct/BioGRID) [PMID 32707033]; ACO2 (IntAct/BioGRID) [PMID 32707033]; ADAR (BioGRID) [PMID 35831314]; AHSA1 (IntAct/BioGRID) [PMID 32707033]; AK2 (IntAct/BioGRID) [PMID 32707033]; ALDH2 (IntAct/BioGRID) [PMID 32707033]; AMBRA1 (IntAct) [PMID 20360068]; ANKS3 (IntAct/BioGRID) [PMID 27173435, 32707033, 33961781]; ANKS6 (IntAct/BioGRID) [PMID 27173435, 32707033, 33961781]; ANXA5 (IntAct/BioGRID) [PMID 32707033]; AP3D1 (IntAct/BioGRID) [PMID 32707033]; APEX1 (IntAct/BioGRID) [PMID 32707033]; APLNR (BioGRID) [PMID 33961781]; ARHGEF28 (IntAct) [PMID 32814053]; ASNS (IntAct/BioGRID) [PMID 32707033]; AURKA (IntAct) [PMID 20360068]; BICC1 (IntAct/BioGRID) [PMID 32707033]; C11orf65 (IntAct) [PMID 32814053]; C1orf216 (IntAct) [PMID 32814053]; C6orf58 (IntAct) [PMID 32814053]; CAMTA2 (IntAct) [PMID 32814053]; CAP1 (IntAct/BioGRID) [PMID 32707033]; CBS (IntAct/BioGRID) [PMID 27173435]; CCNF (BioGRID) [PMID 36114006].
NEK7 interacts with CFTR (IntAct) [PMID 36012204]; CMPK1 (BioGRID) [PMID 35831314]; CNOT3 (IntAct) [PMID 32814053]; COG5 (IntAct) [PMID 20360068]; COG7 (IntAct) [PMID 20360068]; CPNE1 (IntAct/BioGRID) [PMID 32707033]; CPPED1 (BioGRID) [PMID 35831314]; CPSF6 (IntAct/BioGRID) [PMID 32707033]; CRELD2 (IntAct) [PMID 32814053]; CTCF (IntAct/BioGRID) [PMID 32707033]; CTPS1 (IntAct/BioGRID) [PMID 32707033]; CUL3 (BioGRID) [PMID 35563538]; DCXR (IntAct/BioGRID) [PMID 32707033]; DDA1 (IntAct) [PMID 20360068]; DDB1 (IntAct) [PMID 20360068]; DDIT4L (IntAct) [PMID 32296183]; DDX1 (IntAct/BioGRID) [PMID 32707033]; DNAJC2 (IntAct/BioGRID) [PMID 32707033]; DNASE1L1 (IntAct) [PMID 32814053]; DPH3 (IntAct/BioGRID) [PMID 28514442]; DPYSL2 (IntAct/BioGRID) [PMID 32707033]; DRC7 (IntAct) [PMID 32814053]; DYNLL1 (IntAct/BioGRID) [PMID 20360068, 26496610, 27173435, 32707033, 35271311]; DYNLL2 (IntAct) [PMID 20360068]; EEF2 (IntAct/BioGRID) [PMID 32707033].
NEK7 interacts with EGFL8 (IntAct) [PMID 32814053]; EHD2 (BioGRID) [PMID 33961781]; EIF2S1 (IntAct/BioGRID) [PMID 32707033]; EIF5A (IntAct/BioGRID) [PMID 32707033]; ELOC (IntAct) [PMID 20360068]; EML1 (IntAct) [PMID 26496610]; EML2 (IntAct) [PMID 26496610]; EML3 (IntAct/BioGRID) [PMID 26496610, 32707033, 33961781]; EML4 (IntAct/BioGRID) [PMID 26496610, 27173435, 31409757]; EPCAM (IntAct) [PMID 32814053]; EVA1B (IntAct) [PMID 32814053]; EZR (IntAct/BioGRID) [PMID 32707033]; FAHD2A (IntAct) [PMID 32814053]; FASN (IntAct/BioGRID) [PMID 32707033]; FHL1 (IntAct/BioGRID) [PMID 32707033]; FILIP1 (BioGRID) [PMID 33961781]; FKBP4 (IntAct/BioGRID) [PMID 32707033]; FUT2 (IntAct) [PMID 32814053]; G3BP2 (IntAct/BioGRID) [PMID 32707033]; GANAB (IntAct/BioGRID) [PMID 32707033]; GCN1 (IntAct/BioGRID) [PMID 32707033]; GDI2 (IntAct/BioGRID) [PMID 32707033]; GGH (IntAct/BioGRID) [PMID 32707033]; GJA5 (IntAct) [PMID 32814053]; GLG1 (IntAct/BioGRID) [PMID 32707033].
NEK7 interacts with GLO1 (IntAct/BioGRID) [PMID 32707033]; GNAO1 (IntAct) [PMID 32814053]; GPI (IntAct/BioGRID) [PMID 32707033]; GPR107 (IntAct/BioGRID) [PMID 28514442]; HADH (IntAct/BioGRID) [PMID 32707033]; HDAC2 (IntAct/BioGRID) [PMID 32707033]; HLA-DRB3 (IntAct) [PMID 32814053]; HNF4A (BIND) [PMID 14988562]; HSD3B1 (IntAct) [PMID 32814053]; HSP90B1 (IntAct/BioGRID) [PMID 32707033]; HSPE1 (IntAct/BioGRID) [PMID 32707033]; HUWE1 (IntAct) [PMID 32814053]; IDH1 (IntAct) [PMID 32814053]; IFT122 (IntAct/BioGRID) [PMID 27173435]; IL13RA2 (IntAct/BioGRID) [PMID 28514442]; INF2 (IntAct/BioGRID) [PMID 32707033]; IQCN (IntAct) [PMID 32814053]; ISY1 (IntAct) [PMID 32814053]; KHSRP (IntAct/BioGRID) [PMID 32707033]; KIF5B (IntAct/BioGRID) [PMID 32707033]; KLRC1 (IntAct) [PMID 32814053]; LAMP3 (IntAct/BioGRID) [PMID 28514442, 33961781]; LARP1 (IntAct/BioGRID) [PMID 32707033]; LGALS1 (IntAct) [PMID 32814053]; LGALS8 (IntAct) [PMID 32814053].
NEK7 interacts with LLGL2 (IntAct/BioGRID) [PMID 28514442]; LPCAT1 (IntAct/BioGRID) [PMID 32707033]; LTV1 (IntAct/BioGRID) [PMID 32707033]; LUC7L (IntAct/BioGRID) [PMID 32707033]; LUC7L2 (IntAct/BioGRID) [PMID 32707033]; MAGEA2 (IntAct) [PMID 32814053]; MAGEA2B (IntAct) [PMID 32814053]; MAVS (IntAct) [PMID 32814053]; MCM3 (IntAct/BioGRID) [PMID 32707033]; MMAB (IntAct) [PMID 32814053]; MSH2 (IntAct/BioGRID) [PMID 32707033]; MTHFD1 (IntAct/BioGRID) [PMID 32707033]; MYBPHL (IntAct) [PMID 32814053]; MYC (BioGRID) [PMID 29467282]; MYNN (IntAct) [PMID 32814053]; NAF1 (IntAct/BioGRID) [PMID 32707033]; NASP (IntAct/BioGRID) [PMID 32707033]; NBEAL1 (IntAct) [PMID 26496610]; NCAPD2 (IntAct/BioGRID) [PMID 32707033]; NEK6 (IntAct/BioGRID) [PMID 17353931, 26186194, 28514442, 32707033, 32814053, 33961781]; NEK8 (IntAct/BioGRID) [PMID 27173435, 32707033]; NEK9 (IntAct/BioGRID/HPRD) [PMID 12840024, 20360068, 20562859, 27173435, 32707033, 33961781]; NFATC1 (BioGRID) [PMID 27637333]; NFATC2IP (IntAct) [PMID 32814053]; NHERF1 (BioGRID) [PMID 35831314].
NEK7 interacts with NLRP3 (IntAct/DIP/BioGRID) [PMID 26814970, 31189953, 31762063, 31866999, 32814053, 33460751 and 2 more]; NUP188 (IntAct/BioGRID) [PMID 32707033]; NUP214 (IntAct/BioGRID) [PMID 32707033]; NXPE1 (IntAct) [PMID 32814053]; OLA1 (IntAct/BioGRID) [PMID 32707033]; P4HA2 (IntAct/BioGRID) [PMID 27173435, 28514442]; P4HB (IntAct/BioGRID) [PMID 27173435, 32707033]; PABIR3 (IntAct) [PMID 32814053]; PAICS (IntAct/BioGRID) [PMID 32707033]; PALB2 (BioGRID) [PMID 33961781]; PARK7 (IntAct/BioGRID) [PMID 32707033]; PCDHGB1 (IntAct/BioGRID) [PMID 28514442]; PCLAF (BioGRID) [PMID 36736316]; PCNA (IntAct/BioGRID) [PMID 32707033]; PDCD2L (BioGRID) [PMID 33961781]; PDIA6 (IntAct/BioGRID) [PMID 32707033]; PGD (IntAct/BioGRID) [PMID 32707033]; PGK1 (IntAct/BioGRID) [PMID 32707033]; PIAS4 (IntAct) [PMID 32814053]; PLEKHA4 (BioGRID) [PMID 31091453]; PLK1 (IntAct/BioGRID) [PMID 27173435]; PLK4 (BioGRID) [PMID 31762063]; POC1A (IntAct) [PMID 32814053]; POLR3A (IntAct/BioGRID) [PMID 32707033]; PPEF1 (IntAct) [PMID 32814053].
NEK7 interacts with PRAM1 (IntAct) [PMID 32814053]; PRDX6 (IntAct/BioGRID) [PMID 32707033]; PRKN (BioGRID) [PMID 35256949]; PSAT1 (IntAct) [PMID 32814053]; PSMC4 (IntAct) [PMID 32814053]; PSMD14 (IntAct/BioGRID) [PMID 32707033]; PSMD2 (IntAct) [PMID 32814053]; PSPC1 (IntAct/BioGRID) [PMID 32707033]; PTPN21 (BioGRID) [PMID 27432908]; PYGO1 (IntAct) [PMID 32814053]; RAB31 (IntAct) [PMID 32814053]; RAB3C (IntAct) [PMID 32814053]; RAET1L (BioGRID) [PMID 33961781]; RAN (IntAct) [PMID 29748336]; RANBP1 (IntAct/BioGRID) [PMID 32707033]; RAP1B (IntAct) [PMID 32814053]; RASSF2 (IntAct) [PMID 32814053]; RBM17 (IntAct) [PMID 32814053]; RBM5 (IntAct) [PMID 32814053]; RPA2 (IntAct) [PMID 20360068]; RREB1 (IntAct/BioGRID) [PMID 27173435]; RRP36 (IntAct) [PMID 26496610]; SBF1 (IntAct/BioGRID) [PMID 32707033]; SCYL1 (IntAct/BioGRID) [PMID 27173435]; SEC16A (IntAct/BioGRID) [PMID 32707033].
NEK7 interacts with SH3PXD2B (BioGRID) [PMID 35831314]; SHARPIN (BioGRID) [PMID 28775156]; SHMT2 (IntAct/BioGRID) [PMID 32707033]; SLC18A2 (BioGRID) [PMID 33961781]; SLC1A5 (IntAct/BioGRID) [PMID 32707033]; SLC25A11 (IntAct) [PMID 32814053]; SLC39A9 (IntAct/BioGRID) [PMID 28514442]; SMC1A (IntAct/BioGRID) [PMID 32707033]; SMC4 (IntAct/BioGRID) [PMID 32707033]; SP6 (IntAct) [PMID 32814053]; SPAG9 (IntAct/BioGRID) [PMID 32707033]; SPATA17 (IntAct) [PMID 32814053]; SPRED2 (IntAct) [PMID 32814053]; SRPK2 (IntAct/BioGRID) [PMID 32707033]; STT3B (IntAct) [PMID 26496610]; SUB1 (IntAct/BioGRID) [PMID 32707033]; SULF2 (BioGRID) [PMID 33961781]; SUMO2 (IntAct/BioGRID) [PMID 32707033]; SUPT5H (IntAct/BioGRID) [PMID 32707033]; TAFAZZIN (IntAct) [PMID 32814053]; TBCB (IntAct/BioGRID) [PMID 32707033]; TCOF1 (IntAct) [PMID 32814053]; TDO2 (IntAct) [PMID 32814053]; TERF1 (BioGRID) [PMID 28216227]; THAP7 (IntAct) [PMID 32814053].
NEK7 interacts with THBS3 (IntAct) [PMID 32814053]; TIMM29 (BioGRID) [PMID 36736316]; TIPARP (BioGRID) [PMID 35439318]; TKT (IntAct/BioGRID) [PMID 32707033]; TMEM9 (BioGRID) [PMID 33961781]; TMPO (IntAct/BioGRID) [PMID 32707033]; TMX3 (IntAct) [PMID 32814053]; TNF (IntAct/BioGRID) [PMID 26186194, 28514442]; TNFAIP3 (BioGRID) [PMID 31471107]; TNMD (IntAct) [PMID 32814053]; TPGS2 (IntAct) [PMID 32814053]; TPX2 (IntAct) [PMID 32814053]; TRIM25 (IntAct/BioGRID) [PMID 29117863, 32707033]; TRIM50 (BioGRID) [PMID 36178239]; TRIM67 (BioGRID) [PMID 36215168]; TRNAU1AP (IntAct) [PMID 32814053]; TTC9C (BioGRID) [PMID 35831314]; TUBA1C (IntAct) [PMID 26496610]; TUBB (IntAct) [PMID 26496610, 32814053]; TUBB4B (IntAct) [PMID 26496610]; TUBGCP3 (IntAct/BioGRID) [PMID 32707033]; U2AF1 (IntAct) [PMID 32814053]; UBA1 (IntAct/BioGRID) [PMID 32707033]; UBA2 (IntAct/BioGRID) [PMID 32707033]; UBE2M (IntAct/BioGRID) [PMID 32707033].
NEK7 interacts with UBE2N (IntAct/BioGRID) [PMID 32707033]; UBQLN1 (BioGRID) [PMID 35831314]; USP12 (IntAct) [PMID 32814053]; UTRN (IntAct) [PMID 26496610]; WARS1 (IntAct/BioGRID) [PMID 32707033]; WDR19 (IntAct/BioGRID) [PMID 27173435]; WDR35 (IntAct/BioGRID) [PMID 27173435]; XRCC5 (IntAct/BioGRID) [PMID 32707033]; ZC3H4 (IntAct/BioGRID) [PMID 32707033]; ZHX1-C8orf76 (IntAct) [PMID 32814053]; ZNF214 (IntAct/BioGRID) [PMID 28514442]; ZNF331 (IntAct/BioGRID) [PMID 28514442]; ZNF556 (IntAct/BioGRID) [PMID 28514442]; ZNF669 (IntAct/BioGRID) [PMID 28514442, 33961781].